# CREBBP (CREB binding lysine acetyltransferase) (part 1 of 6)

Organism: Homo sapiens
Source: GTRD 20.06
Method: at least one ChIP-seq meta-cluster of the factor in the promoter, -1000 to +100 bp from the transcription start site

Bound genes (15551):
KLHL21, LINC00853, MT-TA, IL1B, AL592164.1, MBOAT2, PPP1CA, ENSG00000278388, HIVEP1, CCDC122, ITCH, PLEKHH3, UCKL1, TRAP1, ENSG00000260186, MRPL24, NR4A1, MARK2P4, SPIN4, LOC124900275, ARAP1, TUT4, SLC16A13, ABHD14A, AL139287.1,
NIBAN1, PFPLP, FOXO3, ASB1, USP37, ZNF559-ZNF177, VAMP7, GTF3C2, HYCC1, TCN1, ATF2, MAPK1, POP1, KIZ, SPRING1, ZNF334, PIGK, LOC101928295, ZSCAN22, RFC2, GIMAP7, UNC5C, TTC3, ENSG00000261458, MKRN2,
BEND3, AC099681.2, PLAUR, DDX56, ISG15, USP43, PEDS1-UBE2V1, ASGR2, CALR, AC008632.1, LINC01117, FYTTD1, ZSCAN16, ACADM, SLAMF6, PCGF2, NMNAT1, KDM5B, CHCHD4, CHCHD7, SLC25A39, SLC12A8, ZFR2, LOC101929536, LINC00863,
HUS1, HDDC3, RMRP, LMNB2, ZNF384, SPIDR, SP1, USP9X, LOC646012, SLC67A2, AC010273.2, SEM1, COL6A1, SLC66A3, SNORA40B, CNN2, P2RY11, AKIP1, CTNND1, ENSG00000232807, ENSG00000280161, AC004917.1, PSMF1, PRSS27, ENSG00000213443,
SNORA80B, BTF3, ABCA6, DNAJC4, RHBDF1, AC243960.3, ENSG00000228327, DNASE2, PHF13, CEBPG, NOCT, IGLV3-25, ANXA2R, B4GALT3, GLYR1, EXOSC4, NOTCH4, ENSG00000233902, TRDV2, SYPL1, TRIM4, AC009133.4, KEAP1, RAF1, PPP1R10,
CIAO3, NPHP3-AS1, FXYD2, BACE1, ENSG00000201581, ADAT1, MATN1-AS1, FAM86B3P, AKAP19, DPYSL3, DUSP5, ENSG00000176124, PLEKHM1P1, ZBTB5, PLAGL1, NDUFA10, ENSG00000258503, WDR38, ITFG2-AS1, KIAA0825, LINC02846, USF3, BACE2, PXDC1, SELENOK,
RC3H1-DT, MVK, SNTA1, LSP1, FES, TRAF7, MRPL51, PFKFB2, BLOC1S2, QPCTL, PDE8A, ESRRA, GTF2H5, PDCD1, RPL24, SLC27A1, TMEM167A, GBP3, ENSG00000260905, TMEM219, ENSG00000232259, PPIE, TMEM165, JCHAIN, STX18-AS1,
VPS26A, ICE2, AC016027.1, TTC14-DT, TPGS1, MTFMT, IGFBP6, LOC100128059, OSTM1, MILR1, ENSG00000271361, CFAP58-DT, FNIP1, LYRM4, NRN1, PARVG, VMA22, CUL9, LRIG2, RN7SKP11, ENSG00000228801, ARHGAP26, P4HB, C11orf58, LINC01091,
ZNF852, ENSG00000236269, REXO1, EVC, BTLA, ATP6V0B, GOLGA7, ENSG00000233456, LONRF1, DMAP1, IMP4, TADA3, PDHA1, ENSG00000227028, ENSG00000233951, IGF2BP2, DAGLB, ENSG00000269473, SUSD5, TNRC18, BCL11A, LRRC40, ENSG00000261416, EMD, RBM25,
FADD, MUTYH, PPIL6, ASH2L, ZNF892, KLHL38, DOCK6, URGCP-MRPS24, FLYWCH1, KBTBD4, VNN2, TTC41P, BKGD, CTDNEP1, RN7SL446P, TTLL4, NPHP1, RNU7-54P, BRD3OS, IMPA2, ALG14, ST3GAL3, ZNF844, ZNF74, CCNG2,
C11orf24, CUL2, ZNF843, ENSG00000268858, APH1B, SRPK1, ENSG00000230551, IGSF9, LINC01574, NUP93-DT, SRGAP2C, UGGT2, NFKB1, ENSG00000280991, LTB, FAM110A, PIK3R3, LOC105375148, CLEC4G, USP25, IGHV2-70, CNTLN, DENND2D, PIAS2, ENSG00000159239,
XRCC6, MIR3613, ZNF207, EMC1-AS1, SHPRH, SHISAL2A, BPTF, EIF2AK3-DT, ENSG00000279631, MBLAC2, NCKIPSD, MVD, ARL2, DPP9, LINC01410, PAK1IP1, GTPBP2, ENSG00000272172, AC090409.1, LRRC75B, MIR3945, ALKBH6, XPR1, RPL7L1, AC005288.1,
CDC25B, CDK6-AS1, ZMYND15, SLC35E2B, PPM1D, CPNE8, ABR, ENSG00000232298, BRD4, RMP64, METTL17, TMPRSS12, C1orf122, TBPL1, BIN2, MED16, GNE, COX14, ENSG00000280326, WDR87, ENSG00000267751, ZNF620, RAB3IP, VDAC2, ENSG00000234350,
RNU6-564P, WDR18, HLA-DPA1, LOC124902769, ELMO1, EPS8L2, SLC19A2, AC134349.1, FBXL9P, MT-ATP8, ADSS2, ENSG00000186854, ENSG00000239917, RBM39, AC133550.3, LRRC51, SERPINA2, AC074327.1, ENSG00000278980, MIR4425, PRECSIT, NAF1, ADGRG3, NBN, AQP9,
IFT80, PNRC1-DT, NADK2, AL139099.4, CBX5, CPSF7, ELN-AS1, RPL36A, AC092807.3, ENSG00000239523, SLC33A2, TBC1D15, STK3, APEX1, APMAP, CDC42EP5, LINC02130, ZFHX4, RN7SL471P, SLCO4C1, RNU2-41P, DYRK3, HERC3, ENSG00000226472, H2AC21,
QTMAN, KIF22, ENSG00000247735, KICS2, GRK4, DLGAP1-AS6, RAPGEF4, AL451085.1, LINC03013, RNF167, TNFRSF14, PDIA4, MIR193BHG, SLC22A5, HCLS1, NDRG2, ENSG00000230021, TRDMT1, PTPRC-AS1, ENSG00000227775, PSMD1, SHANK2, SCAP, RNU1-19P, ENSG00000211673,
ENSG00000258048, ENSG00000267852, CPE, NUB1, LINC01315, CDC42EP4, ZBED3, PFKL, PLAU, SNX8, CD99L2, USB1, ABCC4, ENSG00000256861, ZNF114, ENSG00000248993, ZBED8, SRSF12, TACC3, STARD10, ENSG00000271888, GPR84, MIR4638, ENSG00000144785, RTL10,
TSKU, PDE1A, FRYL, GART, ENSG00000230024, PTGES3L-AARSD1, INTS8, ARID5A, IGFBP5, MIR212, SUPT3H, ENSG00000231856, RAD52, WDFY4, LOC105370103, SLC2A11, BRI3, EPS15, CSKMT, RTTN, ANKRD40, NPW, ZNF528, TIMM8A, SLFN11,
CAPN14, ENSG00000279799, ENSG00000267185, ENSG00000274086, ERGIC1, GTF3C1, AP000911.1, CCDC92, WDR5, COX6A1, THAP10, SLC4A4, PODNL1, KIAA0040, TWF1, ANKRD34A, DOT1L, DAPK3, HSD11B1L, OAT, APBA1, EIF3D, TMED9, AL136368.1, MRPL36,
AMPD3, AC093620.1, MRM1, LRRC46, RPS7, ENSG00000255339, CHCHD10, ZNF160, TMEM192, LASP1, FNBP4, MRPS18C, ABCA9, PDE9A-AS1, IPO11, RPL10A, ILDR1, ENSG00000256810, ASB2, FNIP2, OCIAD2, CEP95, COPS3, DGKD, TAF1D,
GDF5, CETN3-AS1, MBD5, ENSG00000164053, ANKRD13C-DT, AL158055.1, IFI35, MTCH2, RTKN, ENSG00000220412, KLHL35, ATP5F1E, ADGRF3, PURB, FLCN, ENSG00000206417, RIBC1, TRAJ46, PAFAH1B1, SLC35E1, PHKG2, PRR4, ATP2B1-AS1, AP1M2, AC012181.1,
PPP1R3D, ICA1L, NUDC, ALDH3B1, FPGS, REEP6, SPRED1, ENSG00000272154, RRM2B, TEKT3, SREBF1, RANBP3, AC064805.1, ENSG00000281741, ZNF730, SH3GLB1, AC008703.1, ENSG00000258623, LOC102723566, AC016876.3, PIGA, CR2, OASL, LLPH, NDUFB8,
JPH2, MIR4482, UBXN2B, RRAGA, LZTFL1, PPP1CC, RN7SL774P, ZNF140, SPRYD7, TMEM175, AC123595.2, ENSG00000267265, NUDT1, HOMEZ, NCDN, KCNS3, FAUP4, AC074050.2, TENT4A, KHDC1-AS1, PIRAT1, CCT6P3, SIGLECL1, ZC3H15, BOD1,
PSMD7-DT, TM2D3, CHAD, ENSG00000282988, STAU1, CCN1, DCP2, OGFR, CDC40, PIGG, AK3, NUDT19, H4C16, CRY2, MARK2, METTL14, TENM4-AS1, FBXL3, ZNF142, AC073508.3, AC078802.1, RPL23AP66, SMIM12, LOC124907725, PEPD,
BORCS5, ENSG00000272617, LINC00996, DNAJC27, TRIM14, NCOR2, ENSG00000225864, HLTF, SAFB, STRIP1, USP24, MED21, ENSG00000263020, TIGD6, XPNPEP1, SMCO4, AKIRIN2, ENSG00000262099, ERICH1, CFB, PSMD14, TGDS, ERC2, UBR3, FPGT-TNNI3K,
ENSG00000270504, ADGRG4, IRF2BP2, AF111167.1, MYL12-AS1, WDR24, PC, SLC31A2, ESPL1, LRRK1, TYMP, RRS1-DT, ENSG00000271418, DYNLT2B, ENSG00000248577, SEPTIN2, SLC36A1, DDX19B, TNNT1, LAMA1, LINC01229, DDX10, CD27-AS1, SMPD1, SRP9,
ENSG00000260152, SLA, LOC105370532, HNRNPH2, ZNF92, KATNBL1, HES4, ZNF554, KBTBD2, AL033528.2, AC128709.1, UXT, TRGJP2, ENSG00000267383, AC012508.1, DCTN6, ENSG00000267166, U2AF1L4, LOC441179, AP000936.1, ZNF25, TMCC2, RP2, NDUFS7, CILP2,
AGAP3, AC084757.2, LOC124902280, BNIP3P39, HIRIP3, UPP2, ENSG00000267059, GPRC5C, CDC27, RPS18P5, WIPF2, SNORD42B, PPP2CB, RPL41, CCL2, TANK, CD300LG, ENSG00000260657, FAAP20, UBE2J1, AP002336.1, ENSG00000237945, ALDH1A3-AS1, ENSG00000230821, RNU4-70P,
ENSG00000260702, TUFM, RNU6-638P, ENSG00000259577, GPATCH3, CNOT11, TRBV7-2, SPATA21, TTC38, UBTD2, ALS2, SLC16A6, LINC00494, EIF3M, KRT5, SNORA24, RPP30, LINC01270, SLC16A7, ZMYND12, CAMKMT, MAX, ENSG00000235214, CD2BP2, RPS29,
LOC105376713, ENSG00000277460, CT75, KRTCAP3, SCYL2P1, MRPL38, ENSG00000263963, ENSG00000266289, SLC25A35, MED1, ENSG00000181222, HIPK1, CASP3, CFAP70, ENSG00000273341, VTA1, LMO4, NIP7, GZF1, TRAF4, PCNX4-DT, POLR3G, GRWD1, PLAG1, ENSG00000233806,
ECI2, UGCG, SEH1L, MIR7-3, RSPRY1, ENSG00000258101, LYPLAL1-DT, SEC31B, POLR2K, RWDD2A, ENSG00000227036, AC022509.3, NLRP12, ENSG00000280987, PREB, PDYN-AS1, RNF25, PNKD, AURKB, LL0XNC01-250H12.3, ARHGEF10L, MS4A1, EMG1-1, GPR176-DT, NEK6,
PUM1, ZBED8L, HIBCH, ENSG00000280060, HMGA2-AS1, GTF3C6, SEMA7A, TAL2, SUCLG2, CDKL1, AL136181.1, FGF9, HOPX, AC090791.1, CHCHD1, LRR1, NOP16, LAMTOR5, CLPB, EXOSC2, RNF40, G2E3, TNFSF13B, DENND4A, MIR4256,
BLVRB, POLR2B, RCAN1, OFD1, AC016405.2, PSPC1, WDR53, LOC124904695, AC019254.1, LILRA2, TEX261, GABRE, ENSG00000238279, AC011450.1, RHOG, CSTPP1, PDCD1LG2, C1QTNF6, MIOS, RNF187, HNRNPL, PGM2, MIR4634, SDHAF1, CAPN1-AS1,
ITGB2-AS1, AC104695.3, CCNL2, CCDC92B, GFOD1, AC080078.1, RPS15AP29, NUP62, VPS50, MIEF1, ENSG00000283321, MIR3912, BAG2, IFRD2, ENSG00000279048, MLPH, GNA15-DT, ENSG00000186184, PLIN3, AL139383.1, SENP3, CISTR, AL353708.1, DIAPH3, C18orf32,
AC084346.1, CLEC6A, KLHL24, LATS2, ENO3, B4GALNT4, CCT6B, ZNF451, ENSG00000225969, TBC1D8, TM9SF3, TMEM216, MIR574, ENSG00000255663, MTF1, CATSPERD, CYTIP, ENSG00000276528, AL139420.2, AC008885.2, CNPY4, METTL25, MYD88, ENSG00000233672, RNU11,
SLAMF7, KLF4, ARMC10, HSD11B1, TARBP2, SETD1A, ENSG00000279861, EXOSC6, RFX1, SAR1B, SMARCA4, SF3B4, SPTLC1, HSH2D, DOHH, ILF3, CYP2U1-AS1, NUBP2, CDK2AP2, AC087388.1, RPS7P1, ZDHHC2, ZNF138, COPG1, ORAI1,
ENSG00000203497, ENSG00000214646, EVA1A, NOA1, ATXN7L3B, ZSWIM9, PYURF, LINC02192, TNFAIP3, ATG4D, GPAT3, CCDC87, FOXP1, TMEM248, GFM1, MAP1LC3B, OAS2, AVEN, GPR34, GLUD1, ENSG00000259712, AC124276.1, ZNF596, RNU6-951P, CLTC,
SIRAL1, BBIP1, APBB1IP, ENSG00000228750, AC018607.1, SNRNP27, SNAPIN, ENSG00000226212, MSH6, COQ9, NSMCE1, POLR1E, ZNF444, SERPINI1, ENSG00000202360, GSK3B, LINC01215, RPL14, YY1, RPS16P6, DNM1, SAMD8, DPP8, TP53, RN7SL473P,
DNAJA3, CD109, CTB-30L5.1, MSH5, BATF, SLC8B1, TMC8, CRTC1, AC108751.4, MRPL15, DNAJC7, MTUS1, SNX30, MIR191, CEP83, ENSG00000004866, MTND6P3, ARL4C, LOC101928924, ODAD4, COX7B, ZNF668, ITSN2, AC034102.6, P3H2-AS1,
ZNF426-DT, GPX8, FUCA2, TUBGCP5, HCFC1-AS1, PCID2, ENSG00000279491, PSMD4, ECI1, DCP1B, TP53RK, B9D2, COA1, MCM10, RNU6-821P, LINC01968, BCAP29, ENSG00000267507, DHX33, COTL1, AC100835.1, ABHD12, DMXL2, ACBD3, TRAPPC14,
ELF4, PCED1B-AS1, HCG25, SLC22A6, MYO9B, TRAPPC2B, ITGB7, RORA-AS1, SCP2, NDUFV2-AS1, ENSG00000233387, LPP, LOC105375861, FZD1, FAHD2A, FAM13A, UBE2G2, PHF10, MRS2, ATM, TOX, DNLZ, AC026803.2, AP1S1, TBC1D32,
RUNDC1, AL596202.1, ZNF878, ZC3H3, MARCHF5, SPRY2, TLE6, EIF4G1, NUP42, SAE1, CERS6, RDH13, TGIF2-RAB5IF, CSTF1, GFUS, PABIR3, TOMM20, ST6GALNAC4, ADAMTS1, APTR, MIR298, ENSG00000223799, TMSB10, AMIGO2, ALOX12P2,
AC007993.2, LINC00539, CCDC121, TPP2, AC064836.3, OSM, ANKFY1, SLC29A2, C5AR1, ING4, ZNF75D, GAB1, DENND1C, CPB2-AS1, ATP5MJ, LINC01981, EPS8, CHST10, AGT, SEPTIN7P9, SUPT6H, AC110011.1, TRIM27, ENSG00000256377, TMED7-TICAM2,
ANG, SAMD11, TENT2, AC015726.1, VPS33B-DT, ARL13B, SLIRP-OT1, ENSG00000223282, AC128687.2, LINC02576, GUCD1, ST8SIA4, LOC124904701, NCKAP5L, OXSM, STAG3L5P, IFT27, CHD3, NDUFV3, LAX1, RAI14, ASAH1, RUSC2, ENSG00000280734, ISY1-RAB43,
CNTD1, TPT1, ADGRE2, CDIN1, ZSCAN32, IER3, ENSG00000228323, ENSG00000279329, WTIP, CHCHD2, KCNJ2, CHTF8, ENSG00000251015, AL135818.1, ANKRD45, PITPNM1, DESI1, TRAPPC12, SPRED3, RILPL1, ANAPC7, SLC38A4-AS1, AL449266.1, ROR1, LINC01353,
IL18R1, CCP110, ENSG00000279719, HARS2, FOXP3, LEPR, ZNF252P, POU2F1, DHCR7, ITGB1-DT, ENSG00000232412, LINC00921, MIR6813, ENSG00000271918, ZNF566, TRIT1, LINC02730, ENSG00000235944, DDX39B-AS1, ENSG00000277108, POLR3GL, LAIR1, TNFSF15, CDC37L1-DT, INTS15,
DNAJA4-DT, SLC5A6, MYO3B-AS1, PPIH, VPS54, CPEB4, BRAT1, PARGP1, PDE4A, ENSG00000258704, MED29, FASTK, HCG9, XIAP, EMP1, IL32, PUS1, IGKV2-30, PHGDH, VTI1B, ENSG00000279378, MIR4435-1, FKBP4, PGK1, NOL12,
TMEM39A, METTL2B, ZMYND19, IGLV2-8, ZKSCAN8, ENSG00000258404, LINC00662, ARL2BPP10, ENSG00000280014, ZNF276, ZNF529-AS1, WASL, ENSG00000253535, BCL2L14, COPB2-DT, CRELD1, TRPM4, MIR3934, SLC12A9, FRAT2, PRKD3-DT, LINC01970, ZNF736, MX1, COPS8,
S1PR1, SLFN5, SARM1, C2CD3, RPA2, GNB5, AC007637.1, NEAT1, DMTF1, AC007881.3, SLC22A15, TRCR1, SLC25A16, ECE1-AS1, ENSG00000217643, PPP1R13L, DCAF11, AL136301.1, MED28, LINC01915, ENSG00000246115, ENSG00000255568, GABRB3, HGD, RUFY1,
ENDOD1, SORL1, PLXNC1, FTCD, ANK2, ENSG00000254552, KCTD18, SERHL, MIB2, ENSG00000248121, LINC00706, SOX9, LINC02947, TMOD2, RNU6-784P, SHLD3, C19orf53, ADAM9, TMEM71, ARMCX4, LINC02139, ADCK2, ENSG00000269749, HAX1, ATP6V1B2,
EXOC7, NDUFB9, CNIH2, GTF2IRD1, COA5, NEK8, ENSG00000253582, SMC1B, RAD54B, NHERF1, LINC01750, FBXO34, METTL26, LINC02265, MFNG, ENSG00000251802, LNCOC1, DGCR8, DLST, ATAT1, IRAK2, NPTN, RAP2C, SMPD3, ADGRL1-AS1,
TRIAP1, TMPPE, ITPKA, ZIC1, INMT-MINDY4, SPAG8, RNY3P11, ENSG00000260608, ENSG00000242244, UGP2, C21orf91, INSIG1-DT, TOMM20P3, FBXO31, DPAGT1, DNPEP, ZNF18, AC007731.3, KATNAL1, NUDT18, ENSG00000269012, NAA16, C15orf62, NFYB, DYNLL1,
DDX19A, MTAP, CKS1B, GOPC, KDM7A, ENSG00000230438, CRAMP1, GBP2, LY96, INTS3, ZNF831, SOX5-AS1, ENSG00000279161, CIZ1, MTNAP1, JAM3, KIAA0753, HP1BP3, MAGI2, IDUA, IDO1, KIF20A, COMMD8, PPA2, RPS6P17,
UBN2, MAPKAP1, ENSG00000145075, MAST2, STK38, ADPGK, TNS2-AS1, AC068831.6, AL162726.1, RAB13, SPTAN1, MAIP1, SELENOS, ENSG00000269307, LRBA, PSMB10, RILP, SENP6, GATB, SNHG29, ACOT7, CDC14A, GDAP1, AC010761.5, MDM4,
PDSS2, AC012676.3, ENSG00000246095, LINC00466, CAD, LPAR5, LINC01003, DNAJC10, EWSR1, CNOT1, NRBP1, ENSG00000226843, TEX10, MTREX, CAAP1, DOC2B, ENSG00000255254, MCPH1-DT, LRP6, H3-3A, NDUFS5, GNB1, AL049775.2, ENSG00000215158, JAK3,
PORCN-DT, ENSG00000256514, ENSG00000177173, KLHL42, WDR5B, TNFRSF10A-DT, FNDC11, FRAS1, ABCC1, DIS3L, AC011815.1, ENSG00000266120, RNA5SP60, CASP10, LLGL1, KCTD9, CSTF2T, ANTKMT, NFE2, BLOC1S4, CNTNAP1, SLC39A8, ACOT9, SPOUT1, LINC01409,
LINC01717, SULT1A1, LYSMD2, HYCC2, TOP3B, ZNF101, LINC00454, ENSG00000224372, QPCT, TSKU-AS1, ENSG00000265342, TRMT2A, CETN3, ORC1, SMCR8, YOD1, ENSG00000234261, ENSG00000240790, HS1BP3, MMP2, MT-TC, MRPL54, RSPH3, C16orf95, CD48,
PCGF6, SMG1, HMGA2, ZMYM5, TRIM56, C1orf220, NR3C1, METTL9, EIF4EBP2, ST7L, ENSG00000260519, COL7A1, GFY, NDUFAF1, GMFB, RPL23, KCTD13, TK2, LOC101927572, TRPC3, CTTN, RECQL, ZNF3, H4C12, IZUMO4,
ENSG00000280331, KDM7A-DT, LINC02098, UBE2G1, YIF1A, INTS6L-AS1, ACTR2, MT-TF, PDP1, SOX6, FLI1, RNU6-797P, LOC101928188, MORC3, ZEB1, ASCL2, MPP7, CSDE1, MBNL2, GBGT1, AL139412.1, WAC, PARN, ENSG00000274922, SNHG19,
ENSG00000274430, ENSG00000257649, SERGEF, MCM7, PPARGC1B, TMEM259, HIRA, IGDCC4, MANF, EXOSC8, USP6NL-AS1, ENSG00000259827, RNU6-889P, RPS15AP16, SIPA1L1, WDCP, DARS2, HSD17B1-AS1, LACTB2-AS1, RNU6ATAC, AC012409.3, GPR183, ENSG00000258017, TMEM59, SERF2,
AC006441.1, MAP3K20, DAP-DT, LINC03021, HERPUD2, CUL3, SDHB, SLC49A4, UBE2R2, ZNF415, ENSG00000263293, FBXL5, CCDC91, FMO5, AC022916.1, SON, SPECC1L-ADORA2A, LINC02028, JSRP1, C15orf61, SAMD13, GCFC2, CYTH1, OPA1, TRAJ10,
HLA-A, POGLUT2, IFIT3, ENSG00000227540, DLEC1, CSF2RB, PDLIM1, VPS11, LINC00687, PCBP1, ENSG00000242337, TFB2M, ENSG00000230322, DHX38, TMEM53, POLR1B, ENSG00000140650, hsa-mir-423, MT-TW, FMO6P, ENSG00000281941, CDC42BPA, SRP68, RPL11, IFI27L1,
POLR3D, PPP1R16B, HNRNPU, ARNT, OXLD1, SIL1, VMA12, ARHGEF1, MYO15B, ERVK3-1, TPMT, STYXL1, RAD23A, STXBP3, ENSG00000277466, ST3GAL2, TBC1D13, PRPF8, DNAAF9, SPAG4, B4GALT4, NUP88, POLE4, AC112220.2, ENSG00000279841,
ZNF706, RNF41, SLC26A2, LAD1, ACTN1, PPM1N, HECA, ENSG00000234174, AL353651.1, LCK, OVCA2, DNASE1, IDI1, ZNF440, ABTB2, ENSG00000267582, RPL7AP82, ENSG00000272446, MS4A18, IMPA1, H4C8, LOC100507250, ENSG00000233483, ENSG00000178636, SGMS1,
SLC25A42, ENSG00000270788, ZNF484, MTCO3P47, SS18L2, ENSG00000244036, STX8, SWSAP1, ABHD3, IGSF9B, MFF-DT, SYCP3, CEP72, GALK1, EIF2AK2, RBM4, IL20, ENSG00000271980, ENSG00000264668, ZNF337-AS1, MRPS7, PRXL2C, FBXO28, IL21R, Z99774.1,
TRMT10C, FBF1, AC125257.1, SMIM29, ABCD4, RMND5B, KCNK1, RNU6-893P, PRPF38B, TENM4, AL157888.1, B4GAT1, ACSL4, ACTMAP, CCDC25, THAP11, RPS27AP6, KMT2C, DYNC1LI2, CREB3, BRAF, ZBTB38, LINC00898, SLC37A4, CACNA2D3,
XPNPEP2, AC090844.2, SUPT4H1, TUBB, NAP1L4, TM4SF1, TRAJ35, LINC02410, UBAP2, SCOC, PTK2, TLCD1, MARK1, TNPO1, ZCCHC4, SMG9, RECQL4, POLB, SMC1A, TULP4, ZNF695, NUDT4, GLRX, CDK2, LINC02901,
LOC105375924, CCNB2, COQ10A, SMARCA2, AC091962.1, BOLA3-DT, ID1, ENSG00000273674, UBA1, C4orf54, AC138207.4, RNU6-295P, PAOX, BCL7C, ENSG00000279781, ENSG00000279789, PNP, CDC20-DT, AC142472.1, ENSG00000249249, TTC23-AS1, ALDH1A2, INO80B-WBP1, EME2, LINC00589,
ADPGK-AS1, CFAP96, CD1D, ENSG00000271680, NONO, WDR59, GOLM2, RSPH14, ENSG00000225850, FMR1-AS1, AL392172.1, ENSG00000236617, ZFP3-DT, AHR, EGR1, ZNF790, YTHDC2, ENSG00000279140, GHDC, RTL6, TTC14, SLAMF1, ASAP3, SYNE3, MIR6853,
ZNF681, ENSG00000237398, ZSWIM3, CCL3, AL732314.6, MIR4645, ENSG00000231424, ABCF2, SCML1, POLR2H, AC004803.1, GINS4, CLTB, NFIL3, ZNF165, AC083880.1, RN7SKP209, CACYBP, FAN1, ENSG00000261423, CELF2, XAB2, AHCY, RBSN, DENND3-AS1,
GTF3C2-AS2, ENSG00000264538, STK16, GFM2, NOP10, IGLV7-43, TLE4, ENSG00000279748, NTN4, ARPC2, PTPN21, ARMC5, LIPA, TRAJ31, STARD4, MIR425, KIF4A, GMEB2, BCAT2, PALS2, NKIRAS2, TLCD3B, SLC38A8, IGLV3-16, SCYL1,
SKAP2, ENSG00000236190, LINC00158, ABALON, NUDT17, NEK9, TST, NMT2, MIR9-1, ADAT3, RPS6KC1, HMCES, RRP1, DCST2, AL365436.2, PRKAG2, LSM1, SPART, MOB1A, RNF20, PPCS, HSPBP1, NGDN, MICAL3, TSC22D1,
GM2A, BICD2, GPANK1, POU2F3, PRORSD1P, CD58, REPIN1, QRICH1, TBC1D19, KDM4C, AL138995.1, EGOT, MTHFR, RREB1, CHST11, HMOX1, CAMK1G, SNHG1, DENND1B, MON1B, PCDHGA12, ENSG00000256128, ENSG00000275372, LINC02251, RSL1D1,
ERLIN1, ENSG00000263212, ENSG00000236318, GPR15, SGSM2, SEC24B, OTX1, TPRG1, PKN1, ZNF410, TIGAR, RPS11, ZBTB12, CXCL11, DHX8, PGP, CAMTA1, LINC02845, ENSG00000133961, SYT16, DPY19L4, ENSG00000245385, RBM26, R3HCC1, NSMCE4A,
ARFIP1, DDX1, UBLCP1, PDZRN4, RUMY2, ARFRP1, ENSG00000256950, ERO1A, RRP7A, CDK20, CLDN12, STK4, KLF16, EIF4G2, NR2C1, ENSG00000249881, RNF213, RPL26P32, TXNL4B, ENSG00000273249, CAPN10, PURA, ALG10, PADI4, INKA2-AS1,
ENSG00000272822, CCDC137P1, HACD2, ENSG00000254554, NIFK, ENSG00000254621, RCC2, ADAM10, ZNF557, SYNJ2BP, AC124067.4, AC009495.3, RNF44, ZNF407, SKP1, ZBTB1, ENSG00000178882, BX539320.1, R3HCC1L, LINC00933, APLF, KRT18P65, CALML4, KLRD1, ITM2C,
USP44, ZNF252P-AS1, BRK1, CACNA2D3-AS1, RNU4-1, GINS1, AL356019.1, STX11, CHMP2B, NUP214, SNORA80D, ZDHHC23, CSGALNACT1-AS1, AC137735.1, CFAP52, FERRY3, FIBP, PPP3CB, PLEKHA8, CCDC169-SOHLH2, TCF12, TMEM109, ENSG00000255104, PLA2G4C, RPL17P17,
BRWD1, LOC101928093, PRMT5-DT, UTP18, TCEAL4, QKI, AC084398.2, RAB26, TRBV12-2, TRAJ54, CRK, EIF4B, GNG5, PDS5A, ECE1, PVRIG, ANXA3, PDXDC2P, LINC03224, JAML, ENSG00000214826, NT5C, MRPS2, MEF2C-AS2, ENSG00000236216,
WDSUB1, CFAP97, NAALADL2, ENSG00000249669, NAA50, JARID2, DCAF17, TBX2, MTRR, RND3, ENSG00000267174, SLC49A3, SLC60A2-DT, RAB36, INKA2, PPP1R15A, PDLIM5, ALOXE3, DAZAP2, IRF7, BMI1, SMAGP, TMTC3, KPNB1-DT, SGK1,
AGBL4, WDR31, ENSG00000145979, TESPA1, KCNH4, XRCC4, BIN3, ECH1, PPP5D1P, MTA3, CASP6, AL021026.1, RPL19, RMI1, C1QBP, ENSG00000255730, NOP53-AS1, C2orf15, SYNGR2, BUD13-DT, IL10RA, PPP1R3B, ZFAND1, TIMM22, SLC9B2,
LACTB, UICLM, SERTAD3-AS1, EBAG9, ENSG00000228917, HMGN5, MAPK9, AMBRA1, MIR27A, DHX34, PTEN, TTC39C, ZNF641, MT-TM, AP005432.1, SCAT8, MIR4999, DNAJC11, ELP3, MPLKIP, ENSG00000166848, ZC3H6, SDHA, LINC01671, RNU6-879P,
LARGE1, EDEM3, ENSG00000282827, STAU2, SNORD58A, AL513314.1, C17orf67, WDR36, VIT, ETF1, NTNG1, UBALD1, AL356055.1, CEP126, CENPBD1P, RAB34, MRPS33, CCL1, FANK1-AS1, GIMAP2, C19orf47, SPATA7, ENSG00000253364, EIF4A1, UBE2N,
LOC122526780, AC068473.5, KCNC2, SURF1, SKA1, PCNX3, ACACA, ENSG00000235734, GAPT, HJV, ENTPD5, ENSG00000234699, BLOC1S5-TXNDC5, FBXO36, TMEM223, TAF2, ZNF638, LIMA1, SECTM1, RPS2, TEX26-AS2, DBNDD1, ANKRD36, PURG, MATR3,
CAMSAP2, DCAF4, TRIP6, LOC124901405, MASTL, MCF2L2, AC026202.2, MAPKAPK3, XAF1, ENSG00000273184, LINC00506, FZD5, MAGOH-DT, BZW2, RBAK, SH3BP2, RHOA, CTBP1, P3H3, ENSG00000151067, SEC61B, SLC39A10, ENSG00000205622, SFT2D3, EFNA3,
ENSG00000269145, ENSG00000254699, PUSL1, CIAO2A, P3H1, EPB41L2, UCHL1-DT, TIMM13, FSAF1, AC005342.2, TCTN3, SRD5A3-AS1, MESD, SLC71A1, MIR3199-2, DR1, ZCCHC14, LINC02330, C17orf58, ENSG00000269303, UMAD1, HMGXB4, TRPS1, ITGB5, ACTR6,
CA11, CHRNA2, IRAG1, AL691426.1, HOOK2, FLJ40288, RBM42, CUL4A, ENSG00000115239, STAP1, ZC3H11A, ETFBKMT, TPI1P2, ENSG00000230313, RSRP1, CIMAP1C, ST20, OPA3, BRSK1, BICRA, SLC20A1, STAC, ENSG00000254064, ENSG00000171570, PCYT1A,
CFAP20, BRD10, HNRNPUL2-BSCL2, ZNF771, GYPC, KLHL22, PRR5, PHF5A, FOXA3, MCAT, MEAF6, WNT1, TRIB2, ENSG00000254455, DDX52, ENSG00000235159, DIDO1, GCDH, CLPSL2, AMD1, DHRS13, ENSG00000280177, ANO7, LINC03235, IFNAR2,
RPL9, CCNO-DT, ENSG00000235151, RABGGTA, TBC1D31, MTHFD2L, BISPR, AC145285.3, RBCK1, ENSG00000254013, GAR1-DT, SP4, TBC1D1, DDX47, MRPS11, ENSG00000267261, FAM21EP, CCDC80, GNL1, ZNF212, ENSG00000188002, WDR77, MRPL49, PDXDC1, PIBF1,
CST3, EIPR1, ABI3, PRKAG1, C8G, PAN2, MAPK3, ENSG00000176700, SH3BP5, GCA, ENSG00000280073, DENND6B, LIPC-AS1, MRFAP1L1, ENSG00000279430, LUC7L, KCTD1, ERI3, LDHB, LOC105371956, NXN, TAF6L, VWA5A, NCOA7, GSAP,
RGS10, CCDC24, FAM222B, FLOT1, AC048383.1, RAB7A, ALG12, CDK5RAP3, TMEM265, MIR4736, PRIMPOL, ENSG00000224786, AP000879.2, ENSG00000224988, LOC101929408, PXYLP1, ZBED4, CYB5R5, SORT1, DEPDC1B, SCARA3, USP27X, TERC, APOBEC3G, LINC01497,
RN7SL181P, FOXK1, PMS2P3, RAG1, ENSG00000239969, MIR5696, GOLGA5, KLHDC9, ENSG00000244619, DRC4, AC005580.1, LOC124903523, PEX10, ENSG00000257065, LOC124904478, TJP3, PRNP, PGAP4, SCARNA2, ATF7IP, ENSG00000225169, AC090527.3, RNU5E-6P, ANKRD22, ENSG00000183514,
SLC6A20, OR2W4P, PLK1, ZNF69, AP001267.2, GNL2, CD93, PGLS, AC099343.2, CXorf58, UBA52, AC091493.1, HAUS5-DT, MIR548AC, NECAB2, MIR142HG, ENSG00000227492, EMC10, AC010327.5, MPG, AC121338.1, HEATR5A, NAV2, DPY19L1, ZC3H12B,
ATP13A3, ORMDL2, KCTD11, ARV1, CSNK2A2, SLC38A7, ZSWIM6, NGLY1, LYL1, TNFSF10, ODAD1, ENSG00000182057, AC017104.1, AC020905.1, ATP6V1F, AL158832.1, LOC105375743, S100A12, NDE1P2, SNRPD2, SETD5, ARAP2-AS1, PABPC1, ENSG00000267653, TBC1D4,
CYFIP1, TARS2, BTBD9, AC007950.2, ENTREP3, TMC6, FBXW5, CX3CR1, SDHAP2, CIDECP1, AP5B1, DGKH, AACSP1, AC069185.1, FOXD3-AS1, RRP12, PGAP1, DPH1, N4BP2L2, LINC02803, ENSG00000246851, ENSG00000267299, ABHD14B, PTHLH, TTC13,
COMT, LINC01350, MAD1L1, SERPINA5, AC026458.2, SEC13, DCAF1, H6PD, SLC45A4, MEGF11, CTDP1-DT, CMIP, ENSG00000260342, ENSG00000259013, RASSF4, NPRL2, H2AC8, SBF1, FOSL1, ENSG00000273270, SSR1, ZNF41, MIR4802, LOC105371240, PAPSS2,
PEAK1, SLC11A1, MIMS1, ZNF75A, BTBD1, MORC4, SNORD33, SLC1A7, EXOC6B, CBR4, MRPL33, TMPRSS15, PCGF3, GPALPP1, LINC00968, AC002091.1, LINC00316, FABP5P3, PTGER2, GCLC, UBALD2, GPR82, MECP2, ENSG00000268061, PDSS1,
LILRB2, NEU1, MYH9, OPN3, DACH1, ENSG00000260493, SMTN, PRR7, AP001180.2, ENSG00000255966, PYCR1, FRAT1, NDUFAB1, EREG, LINC01812, SLC7A5, COX15, CHCHD5, AL627171.1, HOXB8, HDGFL2, UBA6-DT, RNF181, ENPP3, VRK2,
RRM1, SYCP2, ENSG00000262703, FLJ13224, ENSG00000212127, ETNK1, CBX8, CELF1, ENSG00000231466, VPS37C, ENSG00000255145, EN1, H2BC10, PSME2, NBPF1, CNOT7, CIT, TMEM106A, GPR3, ENSG00000145391, ENSG00000226756, ZNF181, DDX6, RNASEH2A, SLC30A7,
PKP4, BCL6, ZNF17, ENSG00000227370, AC012065.1, SIVA1, AC011933.4, KYNU, FAM111A, NDUFA5, CIRBP, MYNN, ESPNL, SEC23A, NBDY, PLAGL2, SLC16A10, RNF213-AS1, TGFBR2, LINC02593, ENSG00000269787, RAD1, DNAJC30, ENSG00000278997, TNFRSF11B,
ENSG00000267604, TRIM69, TRAJ17, MIATNB, STING1, USP19, IFT122, LINC02471, AL160291.1, LETMD1, WDPCP, VPS9D1, HDAC5, AJ009632.2, ZNF830, ELL, PEX7, RFESD, RIMKLA, AC002310.2, DCAF5, ENSG00000244381, CIAPIN1, ENSG00000258325, SEMA4B,
ENSG00000256742, LRRC27, SCHIP1, AL158152.2, ENSG00000214189, VMA21, ENAH, AC008067.1, SENP7, LOC100505942, LIN37, NEK4, CCDC28B, ATP5IF1, RPS17, ENSG00000279613, KLHL20, RNU6-1141P, IVD, AC009806.1, AL353597.1, ENSG00000275944, HIST1H3C, ULK3, SLC48A1,
STAT5B, PPP6R3, RNA5SP201, RAB4B, KCNQ1OT1, ENSG00000231265, KCTD16, C20orf141, TBL1XR1, LOC105370047, OLFML2B, C1D, AC021678.2, AL133240.1, LST1, PSMB3, BLOC1S5, PLAT, ZNF670, CFAP298-TCP10L, MIR150, KIF2C, PPP1R21, ERP29, ENSG00000205018,
PGGT1B, TAGAP, WDR41, MAPRE2, KLC1, TLE1-DT, C1GALT1C1L, H2AC20, CIITA, AL512288.1, ZNF83, SLC4A8-AS1, CXCL10, CMTM3, RBM43, TOE1, USP51, PRKN, ENSG00000224078, LOC105372430, NUP98, MTERF3, ENSG00000227710, ATP1A1, UBE2W
